Organism: Mus musculus
Source: miEAA, GO Annotations indirect mature

microRNAs (11):
mmu-miR-1192, mmu-miR-150-5p, mmu-miR-1971, mmu-miR-1981-5p, mmu-miR-223-3p, mmu-miR-3110-5p, mmu-miR-362-5p, mmu-miR-495-3p, mmu-miR-5125, mmu-miR-5127, mmu-miR-9-5p

microRNA set: dendritic cell homeostasis (GO:0036145)
